# None of the above (1) in father 20107 100

Organism: Homo sapiens
Source: Enrichr library UK Biobank GWAS v1
Set type: genes mapped to variants associated with a trait
Resource: https://www.ukbiobank.ac.uk/tag/gwas/

Genes (9):
LPA, LDLR, TOMM40, SMAD6, ATXN2, FES, APOE, SH2B3, PPBP
